Organism: Aspergillus nidulans FGSC A4
Source: Gene Ontology annotations
Aspect: molecular function
Evidence codes: IBA biological aspect of ancestor; IEA electronic annotation

Genes annotated directly (4):
- ANIA_00306 (actin-related protein 2/3 complex subunit 2): enables, IEA
- ANIA_03065 (calmodulin-dependent protein kinase cmkB): enables, IBA; IEA
- ANIA_09463 (putative Ras GTPase activating protein): enables, IBA
- cnaA: enables, IBA

GO term: calmodulin binding
Binding to calmodulin, a calcium-binding protein with many roles, both in the calcium-bound and calcium-free states.
Identifier: GO:0005516
Parent terms: is a protein binding
